G45504EY
Homo sapiens, Harmonizome dataset GlyGen Glycosylated Proteins

Link: https://glygen.org/glycan/G45504EY
Set type: glycan
Association: protein-ligand (chemical) associations curated from protein association studies
Measurement: association by literature curation

Genes (18):
- APOB (apolipoprotein B)
- CP (ceruloplasmin)
- ACE2 (angiotensin converting enzyme 2)
- LAMP1 (lysosome associated membrane protein 1)
- KLK3 (kallikrein related peptidase 3)
- IGHG1 (immunoglobulin heavy constant gamma 1 (G1m marker))
- APOM (apolipoprotein M)
- A2M (alpha-2-macroglobulin)
- SERPINA6 (serpin family A member 6)
- IGHA1 (immunoglobulin heavy constant alpha 1)
- HP (haptoglobin)
- MET (MET proto-oncogene, receptor tyrosine kinase)
- KIAA0232 (KIAA0232)
- IGHA2 (immunoglobulin heavy constant alpha 2 (A2m marker))
- CDH2 (cadherin 2)
- FSIP2 (fibrous sheath interacting protein 2)
- IGHM (immunoglobulin heavy constant mu)
- SERPINA1 (serpin family A member 1)
